GO term: thymidylate synthase activity
Species: Mus musculus
Database: Gene Ontology annotations
Description: Catalysis of the reaction: 5,10-methylenetetrahydrofolate + dUMP = 7,8-dihydrofolate + thymidylate.
Identifier: GO:0004799
Parent terms: is a 5,10-methylenetetrahydrofolate-dependent methyltransferase activity
Aspect: molecular function
Evidence codes: IBA biological aspect of ancestor; IDA direct assay; IEA electronic annotation; ISO sequence orthology; ISS sequence or structural similarity

Genes annotated directly (1):
- Tyms (thymidylate synthase): enables, IDA (part of dTMP biosynthetic process; occurs in nucleus) PMID:22057276; IDA (part of tetrahydrofolate interconversion) PMID:22057276; IEA; ISS; 2 more
